Organism: Homo sapiens
Source: Harmonizome dataset Virus MINT Protein-Viral Protein Interactions
Set type: viral protein
Association: protein-viral protein associations from curated protein interaction studies
Measurement: association by literature curation

Genes (7):
- CDKN1A (cyclin dependent kinase inhibitor 1A)
- CSNK2A1 (casein kinase 2 alpha 1)
- DNAJA3 (DnaJ heat shock protein family (Hsp40) member A3)
- E2F1 (E2F transcription factor 1)
- KAT2B (lysine acetyltransferase 2B)
- RB1 (RB transcriptional corepressor 1)
- UBR4 (ubiquitin protein ligase E3 component n-recognin 4)

Set: P06464
viral protein derived from Human papillomavirus type 6b (Virus MINT)
